microRNA set: protein linear deubiquitination (GO:1990108)
Species: Rattus norvegicus
Database: miEAA, GO Annotations indirect mature

microRNAs (1):
- rno-miR-130b-3p
